dme-miR-184
Drosophila melanogaster, miRecords validated targets

Validated targets (3):
- sax (saxophone): PMID 19619497
- ttk (tramtrack): PMID 19619497
- fs(1)K10 (female sterile (1) K10): PMID 19619497
